Damseh-Danson neurodevelopmental disorder
Drosophila melanogaster, Alliance of Genome Resources disease annotations

An autosomal recessive intellectual developmental disability that is characterized by global developmental delay apparent from infancy and that has material basis in homozygous or compound heterozygous mutation in the SNX27 gene on chromosome 1q21.

Identifier: DOID:0051092
Synonyms: NEURODEVELOPMENTAL DISORDER WITH SEIZURES, ABSENT LANGUAGE, AND BEHAVIORAL ABNORMALITIES
Parent terms: is a autosomal recessive intellectual developmental disorder
Evidence codes: IEA electronic annotation

Associated genes (1):
- Snx27 (Sorting nexin 27): implicated via orthology, IEA based on SNX27 (Hsa)
